Organism: Homo sapiens
Source: miEAA, NPInter mature

microRNAs (2):
hsa-miR-154-3p hsa-miR-493-5p

microRNA set: NDUFS4
